# morbid obesity

Organism: Homo sapiens
Source: Alliance of Genome Resources disease annotations
Evidence codes: IAGP association of genotype and phenotype; IDA direct assay; IEP expression pattern

The condition of weighing two, three, or more times the ideal weight, so called because it is associated with many serious and life-threatening disorders. In the BODY MASS INDEX, morbid obesity is defined as having a BMI greater than 40.0 kg/m2.

Associated genes (26):
- ACSS2 (acyl-CoA synthetase short chain family member 2): marker, IEP PMID:22384010
- AGER (advanced glycosylation end-product specific receptor): implicated, IDA PMID:22828946
- APLN (apelin): marker, IEP PMID:15970339; IEP PMID:19756893
- APOB (apolipoprotein B): marker, IEP PMID:27051590
- AQP7 (aquaporin 7): marker, IEP PMID:17566090
- BBS4 (Bardet-Biedl syndrome 4): implicated, IAGP PMID:17003356
- CCK (cholecystokinin): marker, IEP PMID:17443025
- CEP19 (centrosomal protein 19): implicated, IAGP
- CPE (carboxypeptidase E): marker, IEP PMID:12530526
- CTNNBL1 (catenin beta like 1): implicated, IAGP PMID:19245693
- CYP2E1 (cytochrome P450 family 2 subfamily E member 1): marker, IEP PMID:12883487
- CYP7A1 (cytochrome P450 family 7 subfamily A member 1): marker, IEP PMID:27051590
- GHRL (ghrelin and obestatin prepropeptide): implicated, IDA PMID:19188925
- HIF1A (hypoxia inducible factor 1 subunit alpha): marker, IEP PMID:16046292
- HMGCR (3-hydroxy-3-methylglutaryl-CoA reductase): marker, IEP PMID:27051590
- IL1RN (interleukin 1 receptor antagonist): marker, IEP PMID:11889184
- LPIN1 (lipin 1): marker, IEP PMID:17563064
- MC4R (melanocortin 4 receptor): implicated, IAGP PMID:12588803; IAGP PMID:11443223
- MCHR1 (melanin concentrating hormone receptor 1): implicated, IAGP PMID:16186414
- NPPB (natriuretic peptide B): marker, IEP PMID:17273651
- NPY2R (neuropeptide Y receptor Y2): implicated, IAGP PMID:15855352
- NTRK2 (neurotrophic receptor tyrosine kinase 2): implicated, IAGP PMID:16702999
- PPARA (peroxisome proliferator activated receptor alpha): marker, IEP PMID:27051590
- PPARGC1A (PPARG coactivator 1 alpha): marker, IEP PMID:27051590
- SCARB1 (scavenger receptor class B member 1): marker, IEP PMID:27051590
- VLDLR (very low density lipoprotein receptor): marker, IEP PMID:27051590

Shown not to apply (1):
- CTNNBL1 : not implicated, IAGP PMID:19228371

Further genes annotated to more specific terms (1):
LEP

Identifier: DOID:11981
Synonyms: morbid obesities; severe obesities; severe obesity
Parent terms: is a obesity
Child terms with annotated genes: congenital leptin deficiency (1)
